Organism: Homo sapiens
Source: miEAA, miRTarBase mature

microRNAs (40):
hsa-miR-6809-5p, hsa-miR-6512-3p, hsa-miR-296-3p, hsa-miR-221-5p, hsa-miR-193b-3p, hsa-miR-4252, hsa-miR-6499-3p, hsa-miR-766-3p, hsa-miR-99b-3p, hsa-miR-16-5p, hsa-miR-3128, hsa-miR-485-5p, hsa-miR-513c-5p, hsa-miR-31-5p, hsa-miR-1227-3p, hsa-miR-6720-5p, hsa-miR-15b-5p, hsa-miR-7703, hsa-miR-1468-5p, hsa-miR-4691-3p, hsa-miR-17-3p, hsa-miR-658, hsa-miR-484, hsa-miR-556-5p, hsa-miR-508-5p,
hsa-miR-6884-5p, hsa-miR-30a-3p, hsa-miR-4490, hsa-miR-342-3p, hsa-let-7e-5p, hsa-miR-8073, hsa-miR-4774-5p, hsa-miR-6849-3p, hsa-miR-1180-3p, hsa-miR-4537, hsa-miR-514b-5p, hsa-miR-4793-3p, hsa-miR-2114-3p, hsa-miR-30c-5p, hsa-miR-6823-3p

microRNA set: RPL27A
